Organism: Homo sapiens
Source: Harmonizome dataset HPO Gene-Disease Associations
Set type: phenotype
Association: gene-phenotype associations by mapping disease genes to disease phenotypes
Measurement: association by data aggregation

Genes (66):
- HSD17B4 (hydroxysteroid 17-beta dehydrogenase 4)
- SPEG (striated muscle enriched protein kinase)
- MBD5 (methyl-CpG binding domain protein 5)
- CEP135 (centrosomal protein 135)
- ASPH (aspartate beta-hydroxylase)
- CANT1 (calcium activated nucleotidase 1)
- LTBP4 (latent transforming growth factor beta binding protein 4)
- OFD1 (OFD1 centriole and centriolar satellite protein)
- EP300 (EP300 lysine acetyltransferase)
- OCLN (occludin)
- TGFBR1 (transforming growth factor beta receptor 1)
- MRPS22 (mitochondrial ribosomal protein S22)
- ZBTB24 (zinc finger and BTB domain containing 24)
- TMEM70 (transmembrane protein 70)
- MGAT2 (alpha-1,6-mannosyl-glycoprotein 2-beta-N-acetylglucosaminyltransferase)
- TGFB3 (transforming growth factor beta 3)
- RPS19 (ribosomal protein S19)
- EDN1 (endothelin 1)
- IGBP1 (immunoglobulin binding protein 1)
- EZH2 (enhancer of zeste 2 polycomb repressive complex 2 subunit)
- LMNA (lamin A/C)
- KIF7 (kinesin family member 7)
- PAX2 (paired box 2)
- CCBE1 (collagen and calcium binding EGF domains 1)
- B3GAT3 (beta-1,3-glucuronyltransferase 3)
- FTO (FTO alpha-ketoglutarate dependent dioxygenase)
- ABAT (4-aminobutyrate aminotransferase)
- BMP4 (bone morphogenetic protein 4)
- ACTA1 (actin alpha 1, skeletal muscle)
- MEGF8 (multiple EGF like domains 8)
- RET (ret proto-oncogene)
- TGFB2 (transforming growth factor beta 2)
- ASXL1 (ASXL transcriptional regulator 1)
- GBA1 (glucosylceramidase beta 1)
- CHST14 (carbohydrate sulfotransferase 14)
- ITGA8 (integrin subunit alpha 8)
- IBA57 (iron-sulfur cluster assembly factor IBA57)
- ATPAF2 (ATP synthase mitochondrial F1 complex assembly factor 2)
- RBBP8 (RB binding protein 8, endonuclease)
- CREBBP (CREB binding lysine acetyltransferase)
- WNT5A (Wnt family member 5A)
- CEP152 (centrosomal protein 152)
- TBX1 (T-box transcription factor 1)
- CPAP (centrosome assembly and centriole elongation protein)
- HDAC8 (histone deacetylase 8)
- CRLF1 (cytokine receptor like factor 1)
- FBN1 (fibrillin 1)
- SMOC1 (SPARC related modular calcium binding 1)
- EIF4A3 (eukaryotic translation initiation factor 4A3)
- TGFBR2 (transforming growth factor beta receptor 2)
- NAA10 (N-alpha-acetyltransferase 10, NatA catalytic subunit)
- CRPPA (CDP-L-ribitol pyrophosphorylase A)
- VTI1A (vesicle transport through interaction with t-SNAREs 1A)
- ZC4H2 (zinc finger C4H2-type containing)
- ARNT2 (aryl hydrocarbon receptor nuclear translocator 2)
- NFIX (nuclear factor I X)
- ORC6 (origin recognition complex subunit 6)
- PCNT (pericentrin)
- COG6 (component of oligomeric golgi complex 6)
- PAX1 (paired box 1)
- SLC35A3 (solute carrier family 35 member A3)
- RARB (retinoic acid receptor beta)
- EYA1 (EYA transcriptional coactivator and phosphatase 1)
- NSDHL (NAD(P) dependent 3-beta-hydroxysteroid dehydrogenase NSDHL)
- MOGS (mannosyl-oligosaccharide glucosidase)
- ROR2 (ROR family WNT receptor 2)

Gene set: retrognathia
An abnormality in which the mandible is mislocalised posteriorly. (Human Phenotype Ontology, HP_0000278)
Link: http://compbio.charite.de/hpoweb/showterm?id=HP:0000278
